Chromosome 11P11.2 Deletion Syndrome
Homo sapiens, Harmonizome dataset DisGeNET Gene-Disease Associations

Link: https://www.disgenet.org/browser/0/1/0/C1832588
Set type: disease
Association: gene-disease associations curated from genetic association studies
Measurement: genetic association by data aggregation from genome-wide association and other genetic association studies

Genes (64):
- IL17A (interleukin 17A)
- STAT3 (signal transducer and activator of transcription 3)
- IL22 (interleukin 22)
- IL11 (interleukin 11)
- NR0B1 (nuclear receptor subfamily 0 group B member 1)
- STAT5A (signal transducer and activator of transcription 5A)
- TUBA1C (tubulin alpha 1c)
- IFNA13 (interferon alpha 13)
- RBMS3 (RNA binding motif single stranded interacting protein 3)
- MMP9 (matrix metallopeptidase 9)
- IL10 (interleukin 10)
- IFNL1 (interferon lambda 1)
- ATN1 (atrophin 1)
- CDC42EP1 (CDC42 effector protein 1)
- TNF (tumor necrosis factor)
- TNFSF13B (TNF superfamily member 13b)
- TLR9 (toll like receptor 9)
- FAM167A (family with sequence similarity 167 member A)
- RO60 (Ro60, Y RNA binding protein)
- DIABLO (diablo IAP-binding mitochondrial protein)
- BST2 (bone marrow stromal cell antigen 2)
- GPI (glucose-6-phosphate isomerase)
- IFNG (interferon gamma)
- CHST8 (carbohydrate sulfotransferase 8)
- EXT2 (exostosin glycosyltransferase 2)
- BTG3 (BTG anti-proliferation factor 3)
- STAT5B (signal transducer and activator of transcription 5B)
- IL2 (interleukin 2)
- CXCL10 (C-X-C motif chemokine ligand 10)
- HLA-A (major histocompatibility complex, class I, A)
- ALX4 (ALX homeobox 4)
- HLA-B (major histocompatibility complex, class I, B)
- PHF21A (PHD finger protein 21A)
- KLRB1 (killer cell lectin like receptor B1)
- CNTRL (centriolin)
- SSB (small RNA binding exonuclease protection factor La)
- TRAF6 (TNF receptor associated factor 6)
- CD28 (CD28 molecule)
- EDA (ectodysplasin A)
- TLR4 (toll like receptor 4)
- CCL25 (C-C motif chemokine ligand 25)
- CDSN (corneodesmosin)
- HLA-DRB1 (major histocompatibility complex, class II, DR beta 1)
- CST3 (cystatin C)
- BLK (BLK proto-oncogene, Src family tyrosine kinase)
- VIPR2 (vasoactive intestinal peptide receptor 2)
- IRAK1 (interleukin 1 receptor associated kinase 1)
- MSX2 (msh homeobox 2)
- HLA-DQB1 (major histocompatibility complex, class II, DQ beta 1)
- IFNA1 (interferon alpha 1)
- TLR2 (toll like receptor 2)
- IL13 (interleukin 13)
- SSNA1 (SS nuclear autoantigen 1)
- IL6 (interleukin 6)
- CST4 (cystatin S)
- CCR8 (C-C motif chemokine receptor 8)
- VIP (vasoactive intestinal peptide)
- FCRL4 (Fc receptor like 4)
- SS18L1 (SS18L1 subunit of BAF chromatin remodeling complex)
- PMP22 (peripheral myelin protein 22)
- MPZ (myelin protein zero)
- HLA-C (major histocompatibility complex, class I, C)
- TLR3 (toll like receptor 3)
- GTF2I (general transcription factor IIi)
